# succinate-CoA ligase complex (GDP-forming)

Organism: Xenopus tropicalis
Source: Gene Ontology annotations
Aspect: cellular component
Evidence codes: IEA electronic annotation

A heterodimeric enzyme complex, usually composed of an alpha and beta chain. Functions in the TCA cycle, hydrolyzing succinyl-CoA into succinate and CoA, thereby forming GTP.

Genes annotated directly (2):
- suclg1 (succinate-CoA ligase, alpha subunit): part of, IEA
- suclg2 (succinate-CoA ligase, GDP-forming, beta subunit): part of, IEA

Identifier: GO:0045244
Synonyms: succinyl-CoA synthetase, GDP-forming
Parent terms: is a succinate-CoA ligase complex
